Compound: FLUMEZAPINE
Species: Homo sapiens
Database: Probes & Drugs

Targets (10):
- CHRM5 (cholinergic receptor muscarinic 5): biochemical pActivity 7.1
- CHRM2 (cholinergic receptor muscarinic 2): biochemical pActivity 7.1
- DRD2 (dopamine receptor D2): biochemical pActivity 7.7
- CHRM1 (cholinergic receptor muscarinic 1): biochemical pActivity 7.1
- CHRM3 (cholinergic receptor muscarinic 3): biochemical pActivity 7.1
- DRD4 (dopamine receptor D4): biochemical pActivity 7.7
- DRD5 (dopamine receptor D5): biochemical pActivity 7.7
- DRD3 (dopamine receptor D3): biochemical pActivity 7.7
- CHRM4 (cholinergic receptor muscarinic 4): biochemical pActivity 7.1
- DRD1 (dopamine receptor D1): biochemical pActivity 7.7
